Organism: Danio rerio
Source: FishEnrichr library GO Biological Process GeneRIF Predicted zscore
Set type: genes predicted for the term from their co-expression with genes already linked to it

Genes (85):
- tbx20 (T-box transcription factor 20)
- s100s (S100 calcium binding protein S)
- arf1 (ARF GTPase 1)
- notch1b (notch receptor 1b)
- hoxd4a (homeobox D4a)
- mecp2 (methyl CpG binding protein 2)
- sulf1 (sulfatase 1)
- smo (smoothened, frizzled class receptor)
- lrrc39 (leucine rich repeat containing 39)
- utp25 (UTP25 small subunit processor component)
- dtnba (dystrobrevin, beta a)
- wnt5b (wingless-type MMTV integration site family, member 5b)
- rock2a (rho-associated, coiled-coil containing protein kinase 2a)
- vgll4b (vestigial-like family member 4b)
- hspb7 (heat shock protein family B (small) member 7)
- atp2b1a (ATPase plasma membrane Ca2+ transporting 1a)
- pes1 (pescadillo ribosomal biogenesis factor 1)
- gar1 (GAR1 ribonucleoprotein)
- ldb3a (LIM domain binding 3a)
- myf5 (myogenic factor 5)
- rnf207b (ring finger protein 207b)
- qkia (QKI, KH domain containing, RNA binding a)
- fbl (fibrillarin rRNA 2'-O-methyltransferase)
- gata5 (GATA binding protein 5)
- olig2 (oligodendrocyte lineage transcription factor 2)
- mmp15b (matrix metallopeptidase 15b)
- six1b (SIX homeobox 1b)
- dag1 (dystroglycan 1)
- jam3b (junctional adhesion molecule 3b)
- foxd3 (forkhead box D3)
- popdc2 (popeye domain cAMP effector 2)
- zeb1b (zinc finger E-box binding homeobox 1b)
- greb1 (growth regulating estrogen receptor binding 1)
- tnnt2a (troponin T type 2a (cardiac))
- tpm4a (tropomyosin 4a)
- meox1 (mesenchyme homeobox 1)
- efemp2a (EGF-like fibulin extracellular matrix protein 2a)
- macf1a (microtubule actin crosslinking factor 1a)
- cldnk (claudin k)
- smad1 (SMAD family member 1)
- her8a (hairy-related 8a)
- mical2a (microtubule associated monooxygenase, calponin and LIM domain containing 2a)
- fgf3 (fibroblast growth factor 3)
- nkx2.7 (NK2 transcription factor related 7)
- fermt2 (FERM domain containing kindlin 2)
- pard6gb (par-6 family cell polarity regulator gamma b)
- actn2b (actinin, alpha 2b)
- ppp2r3a (protein phosphatase 2, regulatory subunit B'', alpha)
- itga5 (integrin subunit alpha 5)
- msrb3 (methionine sulfoxide reductase B3)
- tgfb2 (transforming growth factor, beta 2)
- unc45b (unc-45 myosin chaperone B)
- pax2a (paired box 2a)
- foxc1a (forkhead box C1a)
- cdh2 (cadherin 2, type 1, N-cadherin (neuronal))
- foxi1 (forkhead box i1)
- slc17a8 (solute carrier family 17 member 8)
- nkx6-2 (NK6 homeobox 2)
- lama1 (laminin subunit alpha 1)
- cdkn1ca (cyclin dependent kinase inhibitor 1Ca)
- nog1 (noggin 1)
- cnbpb (CCHC-type zinc finger, nucleic acid binding protein b)
- myo18ab (myosin XVIIIA b)
- yap1 (Yes1 associated transcriptional regulator)
- otol1a (otolin 1a)
- pcsk5a (proprotein convertase subtilisin/kexin type 5a)
- dld (deltaD)
- rpl36 (ribosomal protein L36)
- fbn3 (fibrillin 3)
- cdx4 (caudal type homeobox 4)
- hspb1 (heat shock protein family B (small) member 1)
- rtn4a (reticulon 4a)
- fgf10b (fibroblast growth factor 10b)
- nppa (natriuretic peptide A)
- igf2bp1 (insulin like growth factor 2 mRNA binding protein 1)
- plod1a (procollagen-lysine, 2-oxoglutarate 5-dioxygenase 1a)
- ppp1r14aa (protein phosphatase 1, regulatory (inhibitor) subunit 14Aa)
- gfi1aa (growth factor independent 1A transcription repressor a)
- frem1b (Fras1 related extracellular matrix 1b)
- mcamb (melanoma cell adhesion molecule b)
- mef2ca (myocyte enhancer factor 2ca)
- jam2a (junctional adhesion molecule 2a)
- efnb2b (ephrin B2b)
- zbtb16a (zinc finger and BTB domain containing 16a)
- fgf10a (fibroblast growth factor 10a)

Gene list: regulation of mRNA processing (GO:0050684)
